# integrin alpha1-beta1 complex (GO:0034665)

Organism: Homo sapiens
Source: miEAA, GO Annotations indirect mature

microRNAs (93):
- hsa-miR-4753-3p
- hsa-miR-5011-5p
- hsa-miR-548az-5p
- hsa-miR-375-3p
- hsa-miR-7-2-3p
- hsa-miR-7159-5p
- hsa-miR-130b-5p
- hsa-miR-519d-3p
- hsa-miR-124-3p
- hsa-miR-93-5p
- hsa-miR-6769b-3p
- hsa-miR-3910
- hsa-miR-526b-3p
- hsa-miR-548s
- hsa-miR-29a-3p
- hsa-miR-3529-3p
- hsa-miR-20a-5p
- hsa-miR-183-5p
- hsa-miR-1910-5p
- hsa-miR-130b-3p
- hsa-miR-4493
- hsa-miR-106b-5p
- hsa-miR-4799-5p
- hsa-miR-8485
- hsa-miR-20b-5p
- hsa-miR-3659
- hsa-miR-8064
- hsa-miR-183-3p
- hsa-miR-1277-5p
- hsa-miR-3924
- hsa-miR-455-3p
- hsa-miR-4263
- hsa-miR-3622b-5p
- hsa-miR-574-5p
- hsa-miR-297
- hsa-miR-3926
- hsa-miR-134-5p
- hsa-miR-223-5p
- hsa-miR-29b-3p
- hsa-miR-143-3p
- hsa-miR-548ah-5p
- hsa-miR-4796-3p
- hsa-miR-9-3p
- hsa-miR-4697-3p
- hsa-miR-769-5p
- hsa-miR-3176
- hsa-miR-5589-3p
- hsa-miR-548t-5p
- hsa-miR-3190-5p
- hsa-miR-7-1-3p
- hsa-miR-186-5p
- hsa-miR-4452
- hsa-miR-190a-3p
- hsa-miR-576-5p
- hsa-miR-6881-3p
- hsa-miR-1236-3p
- hsa-miR-3922-3p
- hsa-miR-3609
- hsa-miR-4521
- hsa-miR-1-3p
- hsa-miR-4799-3p
- hsa-miR-29c-3p
- hsa-miR-3126-3p
- hsa-miR-4658
- hsa-miR-221-5p
- hsa-miR-218-5p
- hsa-miR-3183
- hsa-miR-17-5p
- hsa-miR-6126
- hsa-miR-2114-5p
- hsa-miR-223-3p
- hsa-miR-567
- hsa-miR-215-5p
- hsa-miR-7111-3p
- hsa-miR-3065-5p
- hsa-miR-335-5p
- hsa-miR-4720-5p
- hsa-miR-6791-5p
- hsa-miR-6780a-3p
- hsa-miR-548at-5p
- hsa-miR-548n
- hsa-miR-106a-5p
- hsa-miR-4729
- hsa-miR-4308
- hsa-miR-511-3p
- hsa-miR-8073
- hsa-miR-192-5p
- hsa-miR-4723-3p
- hsa-miR-6790-5p
- hsa-miR-605-3p
- hsa-miR-5588-5p
- hsa-miR-25-3p
- hsa-miR-4292
